Organism: Homo sapiens
Source: ChEA3 tissue library, pancreas
Content: genes co-expressed with the factor in samples of this tissue

Co-expressed genes (300):
MEGF8, TMEM184B, PIK3R2, CDC42BPB, TBC1D9B, UPF1, SREBF1, LSS, CLSTN1, PATZ1, PRRC2B, GGT7, TNPO2, AP1B1, PRKCSH, ZC3H7B, TRPC4AP, CUL7, ZNF512B, USP19, PPP1R26, MOGS, MINK1, CNNM3, KLC2,
NHSL3, DDR1, SMG5, HS6ST1, MAN2A2, SELENON, PTPN23, RAI1, RUSF1, ATG9A, NOTCH1, CELSR2, SLC35E2B, SEC16A, TAB1, FOXP4, CIC, TMEM63B, MAN2B1, ACO2, FASN, RNF123, AGPAT3, NOTCH3, ATP11A,
MLLT1, ZNF687, BAG6, ADGRL1, TMEM129, VAV2, ATXN7L3, SEPTIN8, ADCY6, ITPR3, TMEM94, LAMB2, PNPLA6, MED24, CHERP, PYGO2, REPIN1, ZMYM3, NUMA1, PRRC2A, SKI, LRFN3, DGCR2, DLGAP4, MAML1,
PTPRF, BCR, EEF2, BRD2, PSKH1, RPAP1, AGRN, PRR12, DVL3, NAGLU, NUCB1, RXRA, WDR6, SYVN1, LLGL1, CSNK1D, KHSRP, TRAF7, DHCR7, ATN1, DOT1L, DCAF8, NFE2L1, DENND4B, TMEM214,
NYAP1, PPP2R1A, CLPTM1, WDTC1, CAMSAP3, PI4KA, ZNF219, WIZ, HNRNPUL2-BSCL2, MBTPS1, MAN2B2, NUP210, CNOT12, RNF44, DCTN1, RAVER1, SUN2, GAA, MTSS2, DAB2IP, GANAB, LRP10, ITPK1, QARS, POLG,
AP2A1, ABCA2, BCAM, DNAJC5, MED16, MARK2, AHDC1, DAG1, CRAMP1, ILF3, ZNF316, GBF1, PBX2, AP3D1, SOX12, STRN4, PTK7, HNRNPUL1, NCKIPSD, NCDN, DVL2, PIP4K2B, SCAP, ARHGEF17, SH3GL1,
MAZ, FURIN, UNC45A, NMT1, CTIF, PIGT, PLXNB2, SRCAP, DHCR24, CCDC120, ERF, MMP15, SPINT1, SKIC2, ATP13A1, QSOX1, KDM5C, TMEM132A, MEN1, P4HB, CRTC1, ZNF768, UBA1, DDX39B, ZNF358,
GRN, SOX13, INTS1, AKT1, TFE3, DTX4, PGAP6, ARHGEF7, LONP1, SCAF1, PTBP1, CCAR2, ATXN2L, CBARP, ASIC1, SETD1A, BSG, RNF40, BTBD2, WFS1, RXRB, SIPA1L3, CIZ1, SRRM2, ZDHHC5,
SCAMP4, USP20, TLE5, ZNF592, RP5-1187M17.10, DLG5, LAMA5, ZER1, INPPL1, TOM1L2, MSL1, MTA1, HCFC1, NLGN2, TRAF4, DELE1, IFT140, PLCG1, ALG12, CASKIN2, HACL2, FBRSL1, NELFB, SLC25A23, BRSK1,
EDC4, PPIL2, KIAA0319L, MAN1B1, LDLR, NEURL4, CARD10, MGAT4B, OTUD5, FBRS, POLRMT, RFX1, HIRA, ATP13A2, FAM171A2, TBC1D10B, PCGF2, ZNF865, RP11-958N24.1, INPP5E, DLG4, CAMTA2, ZDHHC8, SLC29A2, MVD,
NPEPPS, VPS52, POFUT2, ZNF282, PITPNM1, COASY, BAZ2A, SDF4, CLIP2, ARHGAP39, PHF2, NYNRIN, MED12, DIDO1, RPRM, CDC42BPG, CELSR1, LSM14B, ACTR1B, POM121, RAB1B, TMEM250, HCN3, ABL1, GMEB2,
IGSF8, ZNF703, SACK1H, PACS2, MIDN, SH3BP5L, GOLGA2P10, LRRC4B, ULK1, RNF187, RTN4R, VANGL2, AGAP3, ARHGEF18, CTSZ, GNB2, ANKRD52, PTPRS, CDC42EP1, KLF5, GLG1, ZBTB12, TCF3, PRMT2IP, SYNGAP1

Transcription factor: SREBF2 (sterol regulatory element binding transcription factor 2)
